Gene list: L-Methionine
Species: Homo sapiens
Database: Harmonizome dataset HMDB Metabolites of Enzymes
Description: The L-enantiomer of methionine. (Chemical Entities of Biological Interest Ontology, CHEBI_16643)
Link: http://www.hmdb.ca/metabolites/HMDB00696
Set type: metabolite
Association: protein-metabolite associations by manual literature curation
Measurement: association by literature curation

Genes (24):
AS3MT BHMT BHMT2 GLUL IL4I1 INMT KYAT1 KYAT3 LIAS MARS1 MARS2 MAT1A MAT2A MAT2B METAP2 MSRA MSRB1 MSRB2 MSRB3 MTHFR MTR MTRR SLC16A10 TAT
